Organism: Homo sapiens
Source: Enrichr library Rummagene kinases
Set type: gene sets mined from supplementary tables of open-access papers
Resource: https://rummagene.com/

Genes (142):
- ABCG1 (ATP binding cassette subfamily G member 1)
- ABLIM3 (actin binding LIM protein family member 3)
- ACTG1 (actin gamma 1)
- ARAP2 (ArfGAP with RhoGAP domain, ankyrin repeat and PH domain 2)
- ARL4C (ARF like GTPase 4C)
- ATF5 (activating transcription factor 5)
- BASP1 (brain abundant membrane attached signal protein 1)
- BATF (basic leucine zipper ATF-like transcription factor)
- BCL3 (BCL3 transcription coactivator)
- BHLHE40 (basic helix-loop-helix family member e40)
- BIRC7 (baculoviral IAP repeat containing 7)
- C5AR1 (complement C5a receptor 1)
- C7 (complement C7)
- CACNA2D3 (calcium voltage-gated channel auxiliary subunit alpha2delta 3)
- CCDC200 (coiled-coil domain containing 200)
- CCL18 (C-C motif chemokine ligand 18)
- CCL3 (C-C motif chemokine ligand 3)
- CCL3L1 (C-C motif chemokine ligand 3 like 1)
- CCL3L3 (C-C motif chemokine ligand 3 like 3)
- CCR1 (C-C motif chemokine receptor 1)
- CD14 (CD14 molecule)
- CD209 (CD209 molecule)
- CD37 (CD37 molecule)
- CD38 (CD38 molecule)
- CD55 (CD55 molecule (Cromer blood group))
- CEACAM1 (CEA cell adhesion molecule 1)
- CEACAM5 (CEA cell adhesion molecule 5)
- CEACAM6 (CEA cell adhesion molecule 6)
- CEACAM7 (CEA cell adhesion molecule 7)
- CHST15 (carbohydrate sulfotransferase 15)
- CLEC4G (C-type lectin domain family 4 member G)
- CLEC7A (C-type lectin domain containing 7A)
- CLSTN3 (calsyntenin 3)
- CLTA (clathrin light chain A)
- COTL1 (coactosin like F-actin binding protein 1)
- CR1 (complement C3b/C4b receptor 1 (Knops blood group))
- CR1L (complement C3b/C4b receptor 1 like)
- CTSA (cathepsin A)
- CTSB (cathepsin B)
- CTSC (cathepsin C)
- CTSL (cathepsin L)
- CTSV (cathepsin V)
- CUX2 (cut like homeobox 2)
- DMXL2 (Dmx like 2)
- EHD1 (EH domain containing 1)
- EIF4G3 (eukaryotic translation initiation factor 4 gamma 3)
- EMC10 (ER membrane protein complex subunit 10)
- ENTPD1 (ectonucleoside triphosphate diphosphohydrolase 1)
- EXT1 (exostosin glycosyltransferase 1)
- FCER1G (Fc epsilon receptor Ig)
- FCGBP (Fc gamma binding protein)
- FCGR3A (Fc gamma receptor IIIa)
- FCGR3B (Fc gamma receptor IIIb)
- FPR1 (formyl peptide receptor 1)
- FPR2 (formyl peptide receptor 2)
- FPR3 (formyl peptide receptor 3)
- FSIP1 (fibrous sheath interacting protein 1)
- FTH1 (ferritin heavy chain 1)
- GALM (galactose mutarotase)
- GLIPR2 (GLI pathogenesis related 2)
- GPD2 (glycerol-3-phosphate dehydrogenase 2)
- GRIK1 (glutamate ionotropic receptor kainate type subunit 1)
- HAVCR2 (hepatitis A virus cellular receptor 2)
- HIF1A (hypoxia inducible factor 1 subunit alpha)
- HIVEP1 (HIVEP zinc finger 1)
- HIVEP3 (HIVEP zinc finger 3)
- HK3 (hexokinase 3)
- IKBKE (inhibitor of nuclear factor kappa B kinase subunit epsilon)
- JAK3 (Janus kinase 3)
- KIFC3 (kinesin family member C3)
- LRP1 (LDL receptor related protein 1)
- LST1 (leukocyte specific transcript 1)
- M6PR (mannose-6-phosphate receptor, cation dependent)
- MARCO (macrophage receptor with collagenous structure)
- MKRN3 (makorin ring finger protein 3)
- MNDA (myeloid cell nuclear differentiation antigen)
- MPP1 (MAGUK p55 scaffold protein 1)
- MYO1G (myosin IG)
- NAGK (N-acetylglucosamine kinase)
- NCF4 (neutrophil cytosolic factor 4)
- NLRC5 (NLR family CARD domain containing 5)
- PAQR3 (progestin and adipoQ receptor family member 3)
- PCED1B (PC-esterase domain containing 1B)
- PCNX1 (pecanex 1)
- PHEX (phosphate regulating endopeptidase X-linked)
- PIK3R6 (phosphoinositide-3-kinase regulatory subunit 6)
- PLAU (plasminogen activator, urokinase)
- PLSCR1 (phospholipid scramblase 1)
- PLXNC1 (plexin C1)
- PRKCA (protein kinase C alpha)
- PRR11 (proline rich 11)
- PSAP (prosaposin)
- PSG1 (pregnancy specific beta-1-glycoprotein 1)
- PSG3 (pregnancy specific beta-1-glycoprotein 3)
- PSG4 (pregnancy specific beta-1-glycoprotein 4)
- PSG6 (pregnancy specific beta-1-glycoprotein 6)
- PSG7 (pregnancy specific beta-1-glycoprotein 7)
- PSG8 (pregnancy specific beta-1-glycoprotein 8)
- PSG9 (pregnancy specific beta-1-glycoprotein 9)
- PTGIR (prostaglandin I2 receptor)
- PTPRE (protein tyrosine phosphatase receptor type E)
- PYHIN1 (pyrin and HIN domain family member 1)
- RAB20 (RAB20, member RAS oncogene family)
- RASSF2 (Ras association domain family member 2)
- RGMA (repulsive guidance molecule BMP co-receptor a)
- RHOU (ras homolog family member U)
- RNF145 (ring finger protein 145)
- RUBCNL (rubicon like autophagy enhancer)
- S100A4 (S100 calcium binding protein A4)
- S100A8 (S100 calcium binding protein A8)
- S100A9 (S100 calcium binding protein A9)
- SAMSN1 (SAM domain, SH3 domain and nuclear localization signals 1)
- SCIMP (SLP adaptor and CSK interacting membrane protein)
- SDC3 (syndecan 3)
- SH3RF3 (SH3 domain containing ring finger 3)
- SLC23A2 (solute carrier family 23 member 2)
- SLC2A14 (solute carrier family 2 member 14)
- SLC2A3 (solute carrier family 2 member 3)
- SLC38A7 (solute carrier family 38 member 7)
- SMPDL3A (sphingomyelin phosphodiesterase acid like 3A)
- SREBF1 (sterol regulatory element binding transcription factor 1)
- ST18 (ST18 C2H2C-type zinc finger transcription factor)
- ST8SIA4 (ST8 alpha-N-acetyl-neuraminide alpha-2,8-sialyltransferase 4)
- TBC1D2 (TBC1 domain family member 2)
- TCIRG1 (T cell immune regulator 1, ATPase H+ transporting V0 subunit a3)
- TGFBI (transforming growth factor beta induced)
- THBS1 (thrombospondin 1)
- TMC6 (transmembrane channel like 6)
- TMC8 (transmembrane channel like 8)
- TMEM117 (transmembrane protein 117)
- TMEM26 (transmembrane protein 26)
- TPP1 (tripeptidyl peptidase 1)
- TPRG1 (tumor protein p63 regulated 1)
- TRPS1 (transcriptional repressor GATA binding 1)
- TRPV4 (transient receptor potential cation channel subfamily V member 4)
- TYMP (thymidine phosphorylase)
- VMP1 (vacuole membrane protein 1)
- VPS26A (VPS26 retromer complex component A)
- WIPI1 (WD repeat domain, phosphoinositide interacting 1)
- WSB1 (WD repeat and SOCS box containing 1)
- ZDHHC20 (zDHHC palmitoyltransferase 20)
- ZNF804A (zinc finger protein 804A)

Gene set: PMC9528698-NIHMS1835045-supplement-Supp Table 44 22.Xlsx-Control TTN-Gene TTN
Study: PMC9528698
